Organism: Drosophila melanogaster
Source: TFLink, small- and large-scale evidence

Targets (5):
bap, betaTub60D, dpp, Hand, Ndg

Transcription factor: bin (biniou)
